Organism: Xenopus tropicalis
Source: Alliance of Genome Resources disease annotations
Evidence codes: IEA electronic annotation

Associated genes (2):
- kras (KRAS proto-oncogene, GTPase): implicated via orthology, IEA based on KRAS (Hsa)
- ptpn11 (protein tyrosine phosphatase, non-receptor type 11): implicated via orthology, IEA based on PTPN11 (Hsa), Ptpn11 (Mmu)

Further genes annotated to more specific terms (2):
- braf (B-Raf proto-oncogene, serine/threonine kinase)
- raf1 (Raf-1 proto-oncogene, serine/threonine kinase)

Disease: Noonan syndrome with multiple lentigines
A RASopathy that is characterized by autosomal dominant inheritance of brown skin spots called lentigines that are similar to freckles, heart defects, widely spaced eyes a sunken chest or protruding chest and short stature.
Identifier: DOID:14291
Synonyms: Capute-Rimoin-Konigsmark-Esterly-Richardson syndrome; Cardiocutaneous syndrome; cardio cutaneous syndrome; cardio-cutaneous syndromes; Cardiomyopathic Lentiginoses; Cardiomyopathic Lentiginosis
Parent terms: is a autosomal dominant disease; is a RASopathy; is a congenital heart disease; is a syndrome; is a pulmonary valve stenosis; is a Lentigo; is a Multiple Abnormalities; is a Craniofacial Abnormalities
Child terms with annotated genes: Noonan syndrome with multiple lentigines 1 (1); Noonan syndrome with multiple lentigines 2 (1); Noonan syndrome with multiple lentigines 3 (1)
